# decreased histone H3 acetyltransferase processivity

Organism: Schizosaccharomyces pombe
Source: PomBase single-locus phenotype annotations

A molecular function phenotype in which the observed processivity of a histone H3 acetyltransferase activity is lower than normal. Processivity refers to the number of methylation reactions catalyzed (methyl residues added) per histone binding event.

Genes whose perturbation gives this phenotype (2):
- gcn5 (SAGA complex histone acetyltransferase catalytic subunit Gcn5): gcn5deltabromodomain (partial_amino_acid_deletion, Not assayed or wild type, gel electrophoresis) PMID:26401015
- sgf29 (SAGA complex subunit Sgf29): sgf29deltaTudor (partial_amino_acid_deletion, Not assayed or wild type, gel electrophoresis) PMID:26401015

Identifier: FYPO:0006452
Synonyms: decreased H3 histone acetyltransferase processivity; reduced histone H3 acetyltransferase processivity
Parent terms: is a abnormal histone acetyltransferase activity
